Organism: Dictyostelium discoideum
Source: Gene Ontology annotations
Aspect: biological process
Evidence codes: IC inferred by curator

Genes annotated directly (1):
- naglu (hypothetical protein): acts upstream of or within, IC

Further genes annotated to more specific terms (14):
cf50-1, DDB_G0276439, DDB_G0293492, DDB_G0274291, cf45-1, alyD-1, DDB_G0274181, alyA, alyB, alyD-2, DDB_G0274831, cf50-2, DDB_G0293566, alyC

GO term: glycosaminoglycan catabolic process
The chemical reactions and pathways resulting in the breakdown of glycosaminoglycans, any one of a group of linear polysaccharides composed of repeating disaccharide units.
Identifier: GO:0006027
Synonyms: glycosaminoglycan breakdown; glycosaminoglycan catabolism; glycosaminoglycan degradation
Parent terms: is a aminoglycan catabolic process; is a glycosaminoglycan metabolic process
Child terms with annotated genes: peptidoglycan catabolic process (14)
